# DCX

Organism: Homo sapiens
Source: Harmonizome dataset Pathway Commons Protein-Protein Interactions
Set type: interacting protein
Association: protein-protein associations from low-throughput or high-throughput protein-protein interaction data
Measurement: association by data aggregation

doublecortin. This gene encodes a member of the doublecortin family. The protein encoded by this gene is a cytoplasmic protein and contains two doublecortin domains, which bind microtubules. In the developing cortex, cortical neurons must migrate over long distances to reach the site of their final differentiation. The encoded protein appears to direct neuronal migration by regulating the organization and stability of microtubules. In addition, the encoded protein interacts with LIS1, the regulatory gamma subunit of platelet activating factor acetylhydrolase, and this interaction is important to proper microtubule function in the developing cortex. Mutations in this gene cause abnormal migration of neurons during development and disrupt the layering of the cortex, leading to epilepsy, mental retardation, subcortical band heterotopia ("double cortex" syndrome) in females and lissencephaly ("smooth brain" syndrome) in males. Multiple transcript variants encoding different isoforms have been found for this gene. [provided by RefSeq, Sep 2010] (NCBI Entrez Gene Database, 1641)

Genes (20):
ACD AP1M1 AP2M1 APP CDK5 FBXO25 GOLGA2 GSK3B IKZF1 MAPK9 NFASC PAFAH1B1 POT1 PPP1CA PPP1R9B SPP1 TERF1 TINF2 TRIM39 USP9X

Link: http://www.ncbi.nlm.nih.gov/gene/1641
